Set: Cerebrotendinous xanthomatosis
Species: Homo sapiens
Database: Enrichr library Jensen DISEASES
Set type: genes associated with a disease
Resource: http://diseases.jensenlab.org/

Genes (11):
- CRYBA1 (crystallin beta A1)
- CYP7A1 (cytochrome P450 family 7 subfamily A member 1)
- FYCO1 (FYVE and coiled-coil domain autophagy adaptor 1)
- AKR1E2 (aldo-keto reductase family 1 member E2)
- FDX1 (ferredoxin 1)
- CYP27A1 (cytochrome P450 family 27 subfamily A member 1)
- CYP8B1 (cytochrome P450 family 8 subfamily B member 1)
- TTPA (alpha tocopherol transfer protein)
- NR1I2 (nuclear receptor subfamily 1 group I member 2)
- WDR87 (WD repeat domain 87)
- GPR183 (G protein-coupled receptor 183)
